GO term: regulation of cytokine production involved in immune response
Species: Canis lupus familiaris
Database: Gene Ontology annotations
Description: Any process that modulates the frequency, rate, or extent of cytokine production that contributes to an immune response.
Identifier: GO:0002718
Parent terms: is a regulation of cytokine production; is a regulation of production of molecular mediator of immune response
Regulates: regulates cytokine production involved in immune response
Child terms with annotated genes: negative regulation of cytokine production involved in immune response (11); positive regulation of cytokine production involved in immune response (34); regulation of T cell cytokine production (17); regulation of natural killer cell cytokine production (2); regulation of dendritic cell cytokine production (5); regulation of macrophage cytokine production (6); regulation of mast cell cytokine production (2)
Aspect: biological process
Evidence codes: IBA biological aspect of ancestor; IEA electronic annotation

Genes annotated directly (3):
- PKP3 (plakophilin 3): involved in, IEA
- TNFRSF1B (TNF receptor superfamily member 1B): involved in, IEA
- TRIL (TLR4 interactor with leucine rich repeats): involved in, IBA; IEA

Further genes annotated to more specific terms (45):
- A0A8I3MKX3
- APOA1 (apolipoprotein A1)
- APOA2 (apolipoprotein A2)
- B2M (beta-2-microglobulin)
- CALHM6 (calcium homeostasis modulator family member 6)
- CCR2 (C-C motif chemokine receptor 2)
- CD226 (CD226 molecule)
- CD74 (CD74 molecule)
- CLEC7A (C-type lectin domain containing 7A)
- DDX1 (DEAD-box helicase 1)
- DDX21 (DExD-box helicase 21)
- DENND1B (DENN domain containing 1B)
- DHX36 (DEAH-box helicase 36)
- F2RL1 (F2R like trypsin receptor 1)
- FFAR2 (free fatty acid receptor 2)
- FOXP3 (forkhead box P3)
- FZD5 (frizzled class receptor 5)
- HK1 (hexokinase 1)
- IL10 (interleukin 10)
- IL18 (interleukin 18)
- IL18R1 (interleukin 18 receptor 1)
- IL1B (interleukin 1 beta)
- INAVA (innate immunity activator)
- KIT (KIT proto-oncogene, receptor tyrosine kinase)
- LACC1 (laccase domain multifunctional purine nucleosidase 1)
- MALT1 (MALT1 paracaspase)
- MIF (macrophage migration inhibitory factor)
- NOD2 (nucleotide binding oligomerization domain containing 2)
- NR4A3 (nuclear receptor subfamily 4 group A member 3)
- PLCG2 (phospholipase C gamma 2)
- PRKCZ (protein kinase C zeta)
- RSAD2 (radical S-adenosyl methionine domain containing 2)
- SECTM1 (secreted and transmembrane 1)
- SEMA7A (semaphorin 7A)
- SLAMF1 (signaling lymphocytic activation molecule family member 1)
- SMAD7 (SMAD family member 7)
- SPHK2 (sphingosine kinase 2)
- TBX21 (T-box transcription factor 21)
- TGFB1 (transforming growth factor beta 1)
- TGFB2 (transforming growth factor beta 2)
- TGFB3 (transforming growth factor beta 3)
- TNF (tumor necrosis factor)
- TNFRSF14 (TNF receptor superfamily member 14)
- TRAF2 (TNF receptor associated factor 2)
- WNT5A (Wnt family member 5A)
